Organism: Homo sapiens
Source: Enrichr library BioPlex 2017
Set type: proteins that physically interact with the named protein or belong to its complex
Resource: http://bioplex.hms.harvard.edu/

Genes (11):
- NCEH1 (neutral cholesterol ester hydrolase 1)
- SLC39A5 (solute carrier family 39 member 5)
- TCTN2 (tectonic family member 2)
- ST8SIA4 (ST8 alpha-N-acetyl-neuraminide alpha-2,8-sialyltransferase 4)
- FUT3 (fucosyltransferase 3 (Lewis blood group))
- DPEP1 (dipeptidase 1)
- MPPE1 (metallophosphoesterase 1)
- PON2 (paraoxonase 2)
- TAFAZZIN (tafazzin, phospholipid-lysophospholipid transacylase)
- DPEP2 (dipeptidase 2)
- PTPRK (protein tyrosine phosphatase receptor type K)

Set: HYAL2
